Organism: Saccharomyces cerevisiae S288C
Source: Saccharomyces Genome Database phenotype annotations (part 1 of 2)

Genes whose perturbation gives this phenotype (471):
- AAC1: null, heterozygous diploid, systematic mutation set PMID:24360837
- AAG1: null, systematic mutation set PMID:26357016
- ACF4: null, systematic mutation set PMID:26357016
- ADO1: null, systematic mutation set PMID:26357016
- AFR1: null, systematic mutation set PMID:26357016
- AIM18: null, systematic mutation set PMID:26357016
- ALG12: null, systematic mutation set PMID:26357016
- ALG2: repressible, systematic mutation set PMID:26357016
- ANS1: null, systematic mutation set PMID:26357016
- APA2: null, homozygous diploid, systematic mutation set PMID:24360837; null, systematic mutation set PMID:26357016
- APC2: repressible, systematic mutation set PMID:26357016
- APL1: null, heterozygous diploid, systematic mutation set PMID:24360837
- APM2: null, heterozygous diploid, systematic mutation set PMID:24360837
- APQ12: null, systematic mutation set PMID:26357016
- AQY1: null, systematic mutation set PMID:26357016
- ARC40: repressible, systematic mutation set PMID:26357016
- ARN1: null, systematic mutation set PMID:26357016
- ARO1 (pentafunctional protein ARO1p): null, systematic mutation set PMID:26357016
- ARO2 (bifunctional chorismate synthase/riboflavin reductase): null, systematic mutation set PMID:26357016
- ARO7: null, systematic mutation set PMID:26357016
- ARO80: null, systematic mutation set PMID:26357016
- ATG2: null, systematic mutation set PMID:26357016
- ATG23: null, systematic mutation set PMID:26357016
- ATG36: null, systematic mutation set PMID:26357016
- ATG5: null, systematic mutation set PMID:26357016
- ATP16: repressible, systematic mutation set PMID:26357016
- AVO1: null, heterozygous diploid, systematic mutation set PMID:24360837
- AVO2: null, systematic mutation set PMID:26357016
- AYR1: null, heterozygous diploid, systematic mutation set PMID:24360837; null, homozygous diploid, systematic mutation set PMID:24360837
- BBC1: null, heterozygous diploid, systematic mutation set PMID:24360837
- BCK1: null, systematic mutation set PMID:26357016
- BCK2: null, heterozygous diploid, systematic mutation set PMID:24360837
- BDF1 (chromatin-binding protein BDF1): null, systematic mutation set PMID:26357016
- BEM2: null, heterozygous diploid, systematic mutation set PMID:24360837; null, systematic mutation set PMID:26357016
- BMH1: null, heterozygous diploid, systematic mutation set PMID:24360837; null, homozygous diploid, systematic mutation set PMID:24360837; null, systematic mutation set PMID:26357016
- BMH2: null, systematic mutation set PMID:26357016
- BMT5: null, heterozygous diploid, systematic mutation set PMID:24360837
- BNA4: null, systematic mutation set PMID:26357016
- BNI4: null, systematic mutation set PMID:26357016
- BOS1: repressible, systematic mutation set PMID:26357016
- BUB3 (Bub3p): null, systematic mutation set PMID:26357016
- BUD17: null, systematic mutation set PMID:26357016
- CAB1: null, heterozygous diploid, systematic mutation set PMID:24360837; repressible, systematic mutation set PMID:26357016
- CAJ1: null, classical genetics, slight increase in myriocin sensitivity in the null mutant; ameliorated with the addition of phytosp PMID:39289920
- CAP2: null, heterozygous diploid, systematic mutation set PMID:24360837
- CBR1: null, heterozygous diploid, systematic mutation set PMID:24360837
- CCH1: null, systematic mutation set PMID:26357016
- CCR4: null, systematic mutation set PMID:26357016
- CDC1: repressible, systematic mutation set PMID:26357016
- CDC27: repressible, systematic mutation set PMID:26357016
- CDC28: reduction of function, classical genetics, severe growth defect with sublethal dose; rescued by addition of sphingoid long-chain base phytosphi PMID:26634277
- CDC73: null, heterozygous diploid, systematic mutation set PMID:24360837; null, systematic mutation set PMID:26357016
- CFD1 (iron-sulfur cluster assembly protein CFD1): null, heterozygous diploid, systematic mutation set PMID:24360837
- CHD1 (chromatin-remodeling ATPase CHD1): reduction of function, systematic mutation set PMID:34663920
- CHS3: null, systematic mutation set PMID:26357016
- CHS5: null, classical genetics, significantly more sensitive with and IC50 of 0.087 +/- 0.005 mM compared to 0.178 +/- 0.011 mM in w PMID:33978245
- CKA1 (casein kinase 2 catalytic subunit CKA1): null, heterozygous diploid, systematic mutation set PMID:24360837
- CKA2 (casein kinase 2 catalytic subunit CKA2): null, homozygous diploid, systematic mutation set PMID:24360837
- CLB5: null, systematic mutation set PMID:26357016; null, classical genetics, increased sensitivity; 15 μM phytosphingosine addition reverts the growth arrest PMID:34062255
- CMC1: null, systematic mutation set PMID:26357016
- CMD1: repressible, systematic mutation set PMID:26357016
- COF1: repressible, systematic mutation set PMID:26357016
- COM2: null, heterozygous diploid, systematic mutation set PMID:24360837; null, homozygous diploid, systematic mutation set PMID:24360837; null, systematic mutation set PMID:26357016
- COS10: null, systematic mutation set PMID:26357016
- COX5A: null, systematic mutation set PMID:26357016
- COX5B: null, heterozygous diploid, systematic mutation set PMID:24360837
- CSE1: repressible, systematic mutation set PMID:26357016
- CSE2 (Cse2p): null, systematic mutation set PMID:26357016
- CTF19: null, systematic mutation set PMID:26357016
- CTM1: null, systematic mutation set PMID:26357016
- CVM1: null, classical genetics PMID:35766971; overexpression, classical genetics PMID:35766971; null, classical genetics, hypersensitive to myriocin suggesting Cvm1p-Cvm2p complex formation is necessary for in vivo functio PMID:40601406; 1 more
- CVM2: null, classical genetics, hypersensitive to myriocin PMID:40601406; null, classical genetics, hypersensitive to myriocin suggesting Cvm1p-Cvm2p complex formation is necessary for in vivo functio PMID:40601406; null, classical genetics, hypersensitive to myriocin, phenocopying the CVM1 null PMID:40601406
- CYM1 (pitrilysin family metalloprotease): null, systematic mutation set PMID:26357016
- DAL81: null, systematic mutation set PMID:26357016
- DAS1: null, systematic mutation set PMID:26357016
- DBF2: null, systematic mutation set PMID:26357016; reduction of function, systematic mutation set PMID:34663920
- DDR48: null, systematic mutation set PMID:26357016
- DER1: null, systematic mutation set PMID:26357016
- DFP2: null, systematic mutation set PMID:26357016
- DJP1 (Djp1p): null, systematic mutation set PMID:26357016
- DMA1: null, systematic mutation set PMID:26357016
- DRE2: repressible, systematic mutation set PMID:26357016
- DSN1: repressible, systematic mutation set PMID:26357016
- DUF1: null, systematic mutation set PMID:26357016
- EAR1: null, systematic mutation set PMID:26357016
- ECM7: null, systematic mutation set PMID:26357016
- EFM2: null, systematic mutation set PMID:26357016
- EFM3: null, systematic mutation set PMID:26357016
- EFT2: reduction of function, systematic mutation set PMID:34663920
- EGH1: null, heterozygous diploid, systematic mutation set PMID:24360837
- ELO2: reduction of function, systematic mutation set PMID:34663920
- EMA17: null, systematic mutation set PMID:26357016
- EMC1: null, systematic mutation set PMID:26357016
- EMC3 (ER membrane complex subunit EMC3): null, systematic mutation set PMID:26357016
- EMP46: null, systematic mutation set PMID:26357016
- ENV11 (Env11p): null, systematic mutation set PMID:26357016
- EPS1: null, heterozygous diploid, systematic mutation set PMID:24360837
- ERD1: null, systematic mutation set PMID:26357016
- ERG12: repressible, systematic mutation set PMID:26357016
- ERG2: null, systematic mutation set PMID:26357016
- EXO84: repressible, systematic mutation set PMID:26357016
- FAB1 (1-phosphatidylinositol-3-phosphate 5-kinase): null, systematic mutation set PMID:26357016
- FAF1: null, heterozygous diploid, systematic mutation set PMID:24360837
- FAP1: null, systematic mutation set PMID:26357016
- FAS1: null, heterozygous diploid, systematic mutation set PMID:24360837; repressible, systematic mutation set PMID:26357016
- FEN2: null, systematic mutation set PMID:26357016
- FMP16: null, systematic mutation set PMID:26357016
- FPK1: unspecified, classical genetics PMID:19966303
- FUS3: null, systematic mutation set PMID:26357016
- FYV10: null, heterozygous diploid, systematic mutation set PMID:24360837
- FYV4: null, systematic mutation set PMID:26357016
- GAL11: null, heterozygous diploid, systematic mutation set PMID:24360837
- GAL3: null, systematic mutation set PMID:26357016
- GCD10: repressible, systematic mutation set PMID:26357016
- GCD14 (tRNA 1-methyladenosine methyltransferase subunit GCD14): repressible, systematic mutation set PMID:26357016
- GCN2: null, systematic mutation set PMID:26357016
- GET1: null, systematic mutation set PMID:26357016
- GET3: null, homozygous diploid, systematic mutation set PMID:24360837; null, systematic mutation set PMID:26357016
- GET4: null, homozygous diploid, systematic mutation set PMID:24360837; null, systematic mutation set PMID:26357016
- GGA2: null, systematic mutation set PMID:26357016
- GIC1 (Gic1p): null, systematic mutation set PMID:26357016
- GIS2: null, systematic mutation set PMID:26357016
- GLO1: null, systematic mutation set PMID:26357016
- GMH1: null, systematic mutation set PMID:26357016
- GNP1: null, heterozygous diploid, systematic mutation set PMID:24360837; null, homozygous diploid, systematic mutation set PMID:24360837; null, systematic mutation set PMID:26357016; 1 more
- GPA1: null, systematic mutation set PMID:26357016
- GPG1: null, heterozygous diploid, systematic mutation set PMID:24360837
- GPI14: null, heterozygous diploid, systematic mutation set PMID:24360837
- GPI15 (phosphatidylinositol N-acetylglucosaminyltransferase GPI15): repressible, systematic mutation set PMID:26357016
- GPN3: repressible, systematic mutation set PMID:26357016
- GPP1: null, heterozygous diploid, systematic mutation set PMID:24360837
- GRR1: null, systematic mutation set PMID:26357016
- GSF2 (Gsf2p): null, systematic mutation set PMID:26357016
- GUK1: repressible, systematic mutation set PMID:26357016
- GUT1: null, systematic mutation set PMID:26357016
- GYP7: null, heterozygous diploid, systematic mutation set PMID:24360837
- GZF3: null, systematic mutation set PMID:26357016
- HEM3: repressible, systematic mutation set PMID:26357016
- HHO1: null, systematic mutation set PMID:26357016
- HIP1 (histidine permease): repressible, systematic mutation set PMID:26357016
- HMT1: null, systematic mutation set PMID:26357016
- HOC1: null, systematic mutation set PMID:26357016
- HOG1: null, homozygous diploid, systematic mutation set PMID:24360837; null, systematic mutation set PMID:26357016; reduction of function, systematic mutation set PMID:34663920
- HOS4: null, heterozygous diploid, systematic mutation set PMID:24360837
- HOT1: null, systematic mutation set PMID:26357016
- HRQ1: null, systematic mutation set PMID:26357016
- HTL1: null, systematic mutation set PMID:26357016
- IMD3: null, systematic mutation set PMID:26357016
- IOC3: null, systematic mutation set PMID:26357016
- IRC2: null, systematic mutation set PMID:26357016
- IRC24: null, systematic mutation set PMID:26357016
- IST3 (U2 snRNP complex subunit IST3): null, heterozygous diploid, systematic mutation set PMID:24360837
- IWR1 (Iwr1p): null, systematic mutation set PMID:26357016
- KAR4: null, systematic mutation set PMID:26357016
- KCC4: null, systematic mutation set PMID:26357016
- KGD1: null, heterozygous diploid, systematic mutation set PMID:24360837
- KIP1: null, systematic mutation set PMID:26357016
- KRR1: repressible, systematic mutation set PMID:26357016
- LAC1: null, systematic mutation set PMID:26357016
- LCB1: null, heterozygous diploid, systematic mutation set PMID:24360837
- LCB2: repressible, classical genetics PMID:20182505; null, heterozygous diploid, systematic mutation set PMID:24360837
- LCB3: null, homozygous diploid, systematic mutation set PMID:24360837
- LDB19: null, systematic mutation set PMID:26357016
- LDH1: null, systematic mutation set PMID:26357016
- LFT1: null, systematic mutation set PMID:26357016
- LHP1: reduction of function, systematic mutation set PMID:34663920
- LST7: null, systematic mutation set PMID:26357016
- LST8: repressible, systematic mutation set PMID:26357016
- MCH2: null, systematic mutation set PMID:26357016
- MCK1: null, homozygous diploid, systematic mutation set PMID:24360837; null, systematic mutation set PMID:26357016; reduction of function, systematic mutation set PMID:34663920
- MDJ2: null, systematic mutation set PMID:26357016
- MDM1 (Mdm1p): overexpression, classical genetics, overexpression of disease-analogous C-terminal truncation alleles results in myriocin hypersensitivi PMID:26283797
- MDM20: null, classical genetics PMID:16467477
- MDM30 (SCF ubiquitin ligase complex subunit MDM30): null, systematic mutation set PMID:26357016
- MDY2 (Mdy2p): null, homozygous diploid, systematic mutation set PMID:24360837
- MED1: null, systematic mutation set PMID:26357016
- MET5 (sulfite reductase (NADPH) subunit beta): null, systematic mutation set PMID:26357016
- MGR3: null, systematic mutation set PMID:26357016
- MID1: null, systematic mutation set PMID:26357016
- MLG1: null, heterozygous diploid, systematic mutation set PMID:24360837
- MME1: null, systematic mutation set PMID:26357016
- MMF1: null, heterozygous diploid, systematic mutation set PMID:24360837
- MNN4: null, systematic mutation set PMID:26357016
- MON2: null, systematic mutation set PMID:26357016
- MPC54: null, systematic mutation set PMID:26357016
- MPD1: null, heterozygous diploid, systematic mutation set PMID:24360837
- MRC1: null, systematic mutation set PMID:26357016
- MRP8: null, systematic mutation set PMID:26357016
- MRX18: null, systematic mutation set PMID:26357016
- MSB1: null, systematic mutation set PMID:26357016
- MSN4: reduction of function, systematic mutation set PMID:34663920
- MSS11: null, systematic mutation set PMID:26357016
- MUP3: null, heterozygous diploid, systematic mutation set PMID:24360837; null, systematic mutation set PMID:26357016
- MYO2: repressible, systematic mutation set PMID:26357016
- MYO5 (myosin 5): reduction of function, systematic mutation set PMID:34663920
- NAS2: null, systematic mutation set PMID:26357016
- NAT3 (peptide alpha-N-acetyltransferase complex B subunit NAT3): null, classical genetics PMID:16467477
- NDE1 (NADH-ubiquinone reductase (H(+)-translocating) NDE1): null, heterozygous diploid, systematic mutation set PMID:24360837; null, homozygous diploid, systematic mutation set PMID:24360837; null, systematic mutation set PMID:26357016
- NEJ1: null, heterozygous diploid, systematic mutation set PMID:24360837
- NGK1: null, systematic mutation set PMID:26357016
- NIP1: repressible, systematic mutation set PMID:26357016
- NOP9: null, heterozygous diploid, systematic mutation set PMID:24360837
- NOT3: null, systematic mutation set PMID:26357016
- NPR3: null, heterozygous diploid, systematic mutation set PMID:24360837
- NQM1: null, systematic mutation set PMID:26357016
- NRG2: null, systematic mutation set PMID:26357016
- NSG1: reduction of function, systematic mutation set PMID:34663920
- NTH1 (alpha,alpha-trehalase NTH1): null, systematic mutation set PMID:26357016
- NVJ2: reduction of function, systematic mutation set PMID:34663920
- OAF1: null, systematic mutation set PMID:26357016
- ODC1: null, systematic mutation set PMID:26357016
- OM45: null, heterozygous diploid, systematic mutation set PMID:24360837
- ORC6: repressible, systematic mutation set PMID:26357016
- OSH3: overexpression, classical genetics PMID:15013450
- OST6: null, systematic mutation set PMID:26357016
- PAA1: null, homozygous diploid, systematic mutation set PMID:24360837; null, systematic mutation set PMID:26357016
- PAR32 (Par32p): null, systematic mutation set PMID:26357016
- PAU11: null, systematic mutation set PMID:26357016
- PBS2: null, heterozygous diploid, systematic mutation set PMID:24360837; null, homozygous diploid, systematic mutation set PMID:24360837; null, systematic mutation set PMID:26357016
- PCL9 (Pcl9p): null, systematic mutation set PMID:26357016
- PCS60 (Pcs60p): null, systematic mutation set PMID:26357016
- PCT1: null, heterozygous diploid, systematic mutation set PMID:24360837
- PDA1: null, heterozygous diploid, systematic mutation set PMID:24360837
- PDC6: null, systematic mutation set PMID:26357016
- PDP3: null, systematic mutation set PMID:26357016
- PDR10: null, systematic mutation set PMID:26357016
- PEX39: repressible, systematic mutation set PMID:26357016
- PEX8: null, systematic mutation set PMID:26357016
- PFA4: null, homozygous diploid, systematic mutation set PMID:24360837
- PFK26: null, heterozygous diploid, systematic mutation set PMID:24360837; null, homozygous diploid, systematic mutation set PMID:24360837; null, systematic mutation set PMID:26357016
- PGA3: repressible, systematic mutation set PMID:26357016
- PGK1: repressible, systematic mutation set PMID:26357016
- PHO23: reduction of function, systematic mutation set PMID:34663920
- PIB2: null, systematic mutation set PMID:26357016
- PIG2: null, heterozygous diploid, systematic mutation set PMID:24360837
- PIN4: null, systematic mutation set PMID:26357016
- PKP1: null, systematic mutation set PMID:26357016
- PLM2: null, systematic mutation set PMID:26357016
- PLP1: null, systematic mutation set PMID:26357016
- PMP3: null, classical genetics, 2-fold decrease in resistance relative to wt PMID:25965669; null, systematic mutation set PMID:26357016

Phenotype: resistance to chemicals: decreased (myriocin)
Parent terms: is a resistance to chemicals: decreased
